Organism: Candida dubliniensis CD36
Source: Gene Ontology annotations
Aspect: biological process
Evidence codes: IEA electronic annotation

Genes annotated directly (2):
- CD36_54740 (2-dehydropantoate 2-reductase): acts upstream of or within, IEA
- CD36_05660 (uncharacterized protein): acts upstream of or within, IEA

GO term: pantothenate biosynthetic process
The chemical reactions and pathways resulting in the formation of pantothenate, the anion of pantothenic acid. It is a B complex vitamin that is a constituent of coenzyme A and is distributed ubiquitously in foods.
Identifier: GO:0015940
Synonyms: pantothenate anabolism; pantothenate biosynthesis; pantothenate formation; pantothenate synthesis; vitamin B5 biosynthesis; vitamin B5 biosynthetic process
Parent terms: is a pantothenate metabolic process; is a water-soluble vitamin biosynthetic process; is a modified amino acid biosynthetic process; is a monocarboxylic acid biosynthetic process
